Organism: Mus musculus
Source: MSigDB 2026.2.Mm, GO biological process

Members (11):
Mia3 Cd36 Smpd3 Ticam1 Trem2 Cd68 Tlr4 Myd88 Adtrp Tlr6 Akt1

Gene list: GOBP_CELLULAR_RESPONSE_TO_OXIDISED_LOW_DENSITY_LIPOPROTEIN_PARTICLE_STIMULUS
cellular response to oxidised low-density lipoprotein particle stimulus
Exact source: GO:0140052
